# MP:0000037 abnormal lateral semicircular canal morphology

Organism: Mus musculus
Source: Enrichr library MGI Mammalian Phenotype 2017
Set type: genes associated with a phenotype

Genes (10):
Zeb1 Eya1 Bmp4 Rubie Pou3f4 Tbx1 Igf1r Tbx10 Hmx3 Lrig3
